GO term: ATP transmembrane transporter activity
Species: Mus musculus
Database: Gene Ontology annotations
Description: Enables the transfer of ATP, adenosine triphosphate, from one side of a membrane to the other.
Identifier: GO:0005347
Parent terms: is a adenine nucleotide transmembrane transporter activity; is a purine ribonucleotide transmembrane transporter activity
Child terms with annotated genes: ATP:ADP antiporter activity (5); ATP:phosphate antiporter activity (4)
Aspect: molecular function
Evidence codes: IBA biological aspect of ancestor; IEA electronic annotation; IMP mutant phenotype; ISO sequence orthology; ISS sequence or structural similarity

Genes annotated directly (7):
- Ank (progressive ankylosis): enables, IEA; ISO
- Panx1 (pannexin 1): enables, ISS; IEA; ISO
- Slc17a9 (solute carrier family 17, member 9): enables, IEA; ISO PMID:18375752
- Slc25a17 (solute carrier family 25 (mitochondrial carrier, peroxisomal membrane protein), member 17): enables, IBA; IEA; ISO
- Slc25a24 (solute carrier family 25 (mitochondrial carrier, phosphate carrier), member 24): enables, IEA; ISO
- Slc25a41 (solute carrier family 25, member 41): enables, IMP PMID:18928449
- Slc25a42 (solute carrier family 25, member 42): enables, ISS; IEA; ISO

Further genes annotated to more specific terms (6):
Slc25a23 Slc25a25 Slc25a31 Slc25a4 Slc25a5 Slc35b1
